Organism: Danio rerio
Source: Gene Ontology annotations
Aspect: biological process
Evidence codes: IBA biological aspect of ancestor

Genes annotated directly (1):
- zgc:174310 (zgc:174310): involved in, IBA

Further genes annotated to more specific terms (1):
- acsl5 (acyl-CoA synthetase long chain family member 5)

GO term: regulation of fatty acid transport
Any process that modulates the frequency, rate or extent of fatty acid transport.
Identifier: GO:2000191
Parent terms: is a regulation of lipid transport; is a regulation of organic acid transport
Regulates: regulates fatty acid transport
Child terms with annotated genes: regulation of long-chain fatty acid import into cell (1); positive regulation of fatty acid transport (1)
